Set: MP:0000928 incomplete rostral neuropore closure
Species: Mus musculus
Database: Enrichr library MGI Mammalian Phenotype 2017
Set type: genes associated with a phenotype

Genes (61):
Hes1, Gcm2, Kat2a, Mks1, Trim71, Hus1, Kdm2b, Rtel1, Mttp, Csnk2a1, Calr, Folr1, Smad5, Nog, Pax2, Zic2, Tulp3, Patz1, Unc5b, Ift57, Lmo4, Arhgap35, Ptch1, Pax3, Rgma,
Nr6a1, Ybx1, Luzp1, Jarid2, Pdgfra, Ift46, Efna5, Rpl38, Axin1, Lama5, Amt, Tmem67, Gldc, Fzd3, Mgat1, Bmp2, Plxnb2, Pip5k1c, Elp1, Tfap2a, Rere, Crebbp, Por, Grhl2, Vcl,
Adnp, Tsc2, Csk, Emg1, Celsr1, Fdft1, Dnmt3b, Zfp568, Ovol2, Flrt3, Sp8
